mitochondrial DNA-directed RNA polymerase complex
Macaca mulatta, Gene Ontology annotations

A DNA-directed RNA polymerase complex located in the mitochondrion. Mitochondrial RNA polymerase is composed of two subunits, a catalytic core, which resembles the enzymes from bacteriophage T7 and T3, and a specificity factor required for promoter recognition, which is similar to members of the eubacterial sigma factor family. In S. cerevisiae, these are encoded by the nuclear genes RPO41 and MTF1 and the specificity factor, required for promoter recognition and initiation, is not present in the elongating form.

Identifier: GO:0034245
Synonyms: mitochondrial RNA polymerase holoenzyme complex
Parent terms: is a DNA-directed RNA polymerase complex; is a mitochondrial protein-containing complex
Aspect: cellular component
Evidence codes: IBA biological aspect of ancestor

Genes annotated directly (1):
- POLRMT (RNA polymerase mitochondrial): part of, IBA
